Organism: Homo sapiens
Source: Alliance of Genome Resources disease annotations
Evidence codes: IAGP association of genotype and phenotype

Associated genes (1):
- LAMB2 (laminin subunit beta 2): implicated, IAGP

Disease: nephrotic syndrome type 5
A familial nephrotic syndrome characterized by prenatal or neonatal onset of progressive renal failure with proteinurea and edema that has material basis in homozygous or compound heterozygous mutation in the LAMB2 gene on chromosome 3p.
Identifier: DOID:0080380
Synonyms: Diffuse Renal Mesangial Sclerosis, with Ocular Abnormalities; nephrotic syndrome type 5, with or without ocular abnormalities; NPHS5
Parent terms: is a autosomal recessive disease; is a Congenital Nephrotic Syndrome with or without Ocular Abnormalities; is a Sclerosis
